# vacuolar lumen

Organism: Schizosaccharomyces pombe
Source: Gene Ontology annotations
Aspect: cellular component
Evidence codes: EXP inferred from experiment; IBA biological aspect of ancestor; IEA electronic annotation

The volume enclosed within the vacuolar membrane.

Genes annotated directly (3):
- ape4 (aspartyl metalloaminopeptidase Ape4): located in, EXP PMID:34169534; IEA
- atg15 (autophagy-associated lipase Atg15): is active in, IBA
- nbr1 (protein Nbr1): located in, EXP PMID:26365378; IEA

Further genes annotated to more specific terms (9):
- ape2 (aminopeptidase Ape2)
- lap2 (aminopeptidase Lap2)
- cps1 (carboxypeptidase)
- SPOM_SPCC1840.07C (phosphoprotein phosphatase)
- ams1 (alpha-mannosidase)
- npc2 (phosphatidylglycerol/phosphatidylinositol transfer protein)
- ght5 (plasma membrane high-affinity glucose/fructose:proton symporter Ght5)
- psp3 (serine protease Psp3)
- isp6 (vacuolar serine protease Isp6)

Identifier: GO:0005775
Parent terms: is a intracellular organelle lumen; part of vacuole
Child terms with annotated genes: fungal-type vacuole lumen (12)
